# Ganglioside GM2 (d18:0/24:1(15Z))

Organism: Homo sapiens
Source: Harmonizome dataset HMDB Metabolites of Enzymes
Set type: metabolite
Association: protein-metabolite associations by manual literature curation
Measurement: association by literature curation

Genes (44):
B3GALT4, B3GALT5, B3GNT5, B4GALNT1, CD1A, CD1B, CD1C, CD1D, CD1E, CPTP, GBA2, GBGT1, GLTP, GLTPD2, GM2A, GPAA1, LBP, NEU3, NPC2, PIGA, PIGB, PIGC, PIGF, PIGG, PIGH,
PIGK, PIGL, PIGM, PIGN, PIGO, PIGP, PIGQ, PIGS, PIGT, PIGU, PIGV, PIGW, PIGX, PIGY, PIGZ, PLEKHA8, PLEKHA8P1, ST3GAL5, ST8SIA1

Link: http://www.hmdb.ca/metabolites/HMDB11905
